PMC6416318-41467 2019 8976 MOESM5 ESM.xlsx-DE MS WM Vs CON WM up-Unnamed 0
Homo sapiens, Enrichr library Rummagene signatures

Study: PMC6416318
Set type: gene sets mined from supplementary tables of open-access papers
Resource: https://rummagene.com/

Labelled up (16):
MAMLD1, YIPF5, RAB3GAP1, BCAR3, PPARG, STARD7, ABCC3, CHI3L1, MYOZ1, ARHGAP10, LPL, NAP1L1, UBR7, RHOA, EEPD1, JCHAIN
